GO term: hepatocyte differentiation
Species: Xenopus tropicalis
Database: Gene Ontology annotations
Description: The process in which a relatively unspecialized cell acquires the specialized features of a hepatocyte. A hepatocyte is specialized epithelial cell that is organized into interconnected plates called lobules, and is the main structural component of the liver.
Identifier: GO:0070365
Synonyms: liver cell differentiation
Parent terms: is a epithelial cell differentiation; part of liver development
Aspect: biological process
Evidence codes: IBA biological aspect of ancestor; IEA electronic annotation

Genes annotated directly (3):
- prox1 (prospero homeobox 1): acts upstream of or within, IEA
- pck2 (phosphoenolpyruvate carboxykinase 2 (mitochondrial)): involved in, IBA
- pck1 (phosphoenolpyruvate carboxykinase 1): involved in, IBA
